Relations of Homo sapiens MORN3 in curated interaction databases, through Pathway Commons

MORN3 interacts with ABHD11 (IntAct/BioGRID) [PMID 32296183]; ADAMTSL4 (IntAct/BioGRID) [PMID 25416956]; ALOXE3 (IntAct/BioGRID) [PMID 28514442, 33961781]; ARID5A (IntAct/BioGRID) [PMID 32296183]; BEX2 (IntAct/BioGRID) [PMID 32296183]; BLZF1 (IntAct) [PMID 32296183]; C14orf119 (IntAct/BioGRID) [PMID 32296183]; CDCA7L (IntAct/BioGRID) [PMID 25416956]; CFTR (IntAct) [PMID 35156780]; CIMIP2B (IntAct/BioGRID) [PMID 32296183]; CTDSP1 (IntAct/BioGRID) [PMID 32296183]; DYNLL1 (IntAct/BioGRID) [PMID 32296183]; DYNLL2 (IntAct/BioGRID) [PMID 25416956, 31515488]; EIF3D (IntAct/BioGRID) [PMID 32296183]; ENKD1 (IntAct/BioGRID) [PMID 32296183]; FAM90A1 (IntAct/BioGRID) [PMID 32296183]; FANCL (IntAct/BioGRID) [PMID 32296183]; FARS2 (IntAct/BioGRID) [PMID 32296183]; FTO (IntAct/BioGRID) [PMID 32296183]; GEM (IntAct/BioGRID) [PMID 32296183]; GLYCTK (IntAct/BioGRID) [PMID 32296183]; GOLGA2 (IntAct/BioGRID) [PMID 25416956, 27107012, 32296183]; GPANK1 (IntAct/BioGRID) [PMID 32296183]; GUCD1 (IntAct/BioGRID) [PMID 32296183]; HINFP (IntAct) [PMID 32296183].
MORN3 interacts with HOOK2 (IntAct/BioGRID) [PMID 32296183]; HOXB2 (IntAct/BioGRID) [PMID 32296183]; IKZF3 (IntAct/BioGRID) [PMID 25416956, 31515488, 32296183]; INO80B (IntAct/BioGRID) [PMID 32296183]; KANK2 (IntAct/BioGRID) [PMID 32296183]; KLHL38 (IntAct/BioGRID) [PMID 32296183]; KRT15 (IntAct/BioGRID) [PMID 25416956]; LHX2 (IntAct/BioGRID) [PMID 32296183]; LZTS2 (IntAct/BioGRID) [PMID 25416956]; MAGEA6 (IntAct/BioGRID) [PMID 21516116, 25416956, 32296183]; MB21D2 (IntAct/BioGRID) [PMID 32296183]; MEOX2 (IntAct/BioGRID) [PMID 25416956]; MISP (IntAct/BioGRID) [PMID 32296183]; MKRN3 (IntAct/BioGRID) [PMID 32296183]; MLH1 (IntAct/BioGRID) [PMID 32296183]; MYOZ3 (IntAct/BioGRID) [PMID 32296183]; NDUFAB1 (IntAct/BioGRID) [PMID 32296183]; NFU1 (IntAct/BioGRID) [PMID 32296183]; NOXA1 (IntAct/BioGRID) [PMID 32296183]; NTAQ1 (IntAct/BioGRID) [PMID 32296183]; OIP5 (IntAct/BioGRID) [PMID 32296183]; PAX6 (IntAct/BioGRID) [PMID 32296183]; PHF1 (IntAct/BioGRID) [PMID 32296183]; PICK1 (IntAct/BioGRID) [PMID 32296183]; POLR1C (IntAct/BioGRID) [PMID 32296183].
MORN3 interacts with PRKAA2 (IntAct/BioGRID) [PMID 32296183]; PRKAB2 (IntAct/BioGRID) [PMID 32296183]; PRR5L (IntAct/BioGRID) [PMID 32296183]; RBPMS (IntAct/BioGRID) [PMID 27107012]; RNASE7 (IntAct/BioGRID) [PMID 28514442]; RNF39 (IntAct/BioGRID) [PMID 32296183]; RSPH1 (IntAct/BioGRID) [PMID 25416956, 31515488, 32296183]; RUSC1 (IntAct/BioGRID) [PMID 32296183]; SCNM1 (IntAct/BioGRID) [PMID 32296183]; SH2D4A (IntAct/BioGRID) [PMID 32296183]; SOX5 (IntAct/BioGRID) [PMID 25416956]; SUOX (IntAct/BioGRID) [PMID 32296183]; TASOR2 (IntAct/BioGRID) [PMID 25416956]; TEKT4 (IntAct/BioGRID) [PMID 32296183]; TRAF1 (IntAct/BioGRID) [PMID 25416956, 27107012, 32296183]; TRAF2 (IntAct/BioGRID) [PMID 25416956, 32296183]; TRIP13 (IntAct/BioGRID) [PMID 25416956]; XIAP (BioGRID) [PMID 33961781]; YPEL3 (BioGRID) [PMID 32296183]; ZNF438 (IntAct/BioGRID) [PMID 32296183]; ZNF76 (IntAct/BioGRID) [PMID 32296183].